Structure: smooth muscle cell
Species: Danio rerio
Database: Alliance of Genome Resources curated wild-type expression
Description: A non-striated, elongated, spindle-shaped cell found lining the digestive tract, uterus, and blood vessels. They develop from specialized myoblasts (smooth muscle myoblast).
Identifier: ZFA:0009118
Synonyms: non-striated muscle cell
Parent terms: is a muscle cell; part of smooth muscle
Child terms with annotated genes: vascular associated smooth muscle cell (4)
Aspect: zebrafish anatomy

Genes expressed here (6):
- acta2 (actin alpha 2, smooth muscle): (Larval:Day 4, RNA in situ) PMID:19539756; (Hatching:Long-pec, RNA in situ) PMID:22972934; 2 more
- desma (desmin a): (Larval:Protruding-mouth, immunohistochemistry) PMID:18781646
- myh11a (myosin, heavy chain 11a, smooth muscle): (Hatching:Pec-fin, RNA in situ) PMID:18436202; (Hatching:Long-pec, RNA in situ) PMID:22972934; 1 more
- myl9b (myosin, light chain 9b, regulatory): (Hatching:Long-pec, RNA in situ) PMID:22972934
- srfa (serum response factor a): (Adult, immunohistochemistry) PMID:18415940
- tagln (transgelin): (Larval:Protruding-mouth, RNA in situ) PMID:19539756; (Hatching:Long-pec, RNA in situ) PMID:22972934; 1 more

Further genes annotated to more specific terms (2):
- foxc1b (forkhead box C1b)
- foxc1a (forkhead box C1a)
